# CNS neuron

Organism: Drosophila melanogaster
Source: Alliance of Genome Resources curated wild-type expression
Further genes annotated only to more specific terms: 821

Any neuron that has its soma in the central nervous system.

Genes expressed here (2):
- abd-A (abdominal A): (embryonic stage 13, immunohistochemistry) PMID:1358590
- zfh1 (Zn finger homeodomain 1): (embryonic stage, immunohistochemistry) PMID:1680377

Identifier: FBbt:00059271
Synonyms: central nervous system neuron
Parent terms: is a neuron
Child terms with annotated genes: supraesophageal ganglion neuron (544); dMP2 neuron (17); vMP2 neuron (11); subesophageal zone neuron (33); DPMm1 lineage neuron (2); NB5-1 lineage neuron (1); NB7-3 lineage neuron (12); MNB lineage neuron (33); NB1-1 lineage neuron (39); NB1-2 lineage neuron (1); NB2-1 lineage neuron (1); NB2-2 lineage neuron (2); NB2-4 lineage neuron (2); NB3-1 lineage neuron (20); NB3-2 lineage neuron (6); NB3-3 lineage neuron (12); NB3-5 lineage neuron (3); NB4-2 lineage neuron (35); NB5-3 lineage neuron (8); NB6-1 lineage neuron (1); NB7-1 lineage neuron (21); NB7-4 lineage neuron (5); BLVp2 lineage neuron (1); DALl2 lineage neuron (1); efferent neuron (254); BAlp4 lineage neuron (1); DPMpm2 lineage neuron (7); CM3 lineage neuron (6); CM1 lineage neuron (1); CM4 lineage neuron (4); DPMpm1 lineage neuron (1); pupal late CCAP neuron (2); NB5-6 lineage neuron (24); neurosecretory cell of brain (174); transient extrinsic neuron of pupal optic lobe (4); larval CNS neuron (318); adult CNS neuron (327); pupal LN period neuron (3); pupal DN period neuron (3); serotonergic thoracic neuron (4); BAla1 lineage neuron (8); DAMv1 lineage neuron (1); DAMv2 lineage neuron (1); DAMd1 lineage neuron (2); DALv1 lineage neuron (1); DALv2 lineage neuron (20); DALcl1 lineage neuron (1); DALcl2 lineage neuron (2); DALcm1 lineage neuron (5); DALd lineage neuron (1); BAmd1 lineage neuron (1); BAmv2 lineage neuron (1); BAmv3 lineage neuron (8); BAmas1 lineage neuron (1); BAmas2 lineage neuron (3); BAla2 lineage neuron (1); BAlc lineage neuron (14); BAlp3 lineage neuron (1); TRdm lineage neuron (1); DPMpl1 lineage neuron (1)
